GO term: cobalt ion transmembrane transporter activity
Species: Escherichia coli K-12
Database: Gene Ontology annotations
Description: Enables the transfer of cobalt (Co2+) ions from one side of a membrane to the other.
Identifier: GO:0015087
Parent terms: is a transition metal ion transmembrane transporter activity
Aspect: molecular function
Evidence codes: IBA biological aspect of ancestor; IDA direct assay; IEA electronic annotation; IMP mutant phenotype

Genes annotated directly (2):
- zntB (Zn(2(+)):H(+) symporter): enables, IBA
- corA (Ni(2(+))/Co(2(+))/Mg(2(+)) transporter): enables, IDA PMID:16835234; IMP PMID:780341; IEA; IBA
